Relations of Homo sapiens CRYM in curated interaction databases, through Pathway Commons

CRYM interacts with ADRB2 (IntAct/BioGRID) [PMID 28298427]; C7orf25 (IntAct/BioGRID) [PMID 21900206]; CDC37 (IntAct/BioGRID) [PMID 21900206]; FCGR2B (BioGRID) [PMID 33961781]; LGALS7 (BioGRID) [PMID 33961781]; LGALS7B (BioGRID) [PMID 33961781]; MAPT (IntAct) [PMID 35063084]; NSF (BioGRID) [PMID 33961781]; OPTN (IntAct) [PMID 32814053]; PPP1CA (IntAct) [PMID 25593058]; RNF126 (IntAct/BioGRID) [PMID 26186194, 28514442, 33961781]; TERF1 (IntAct/BioGRID) [PMID 21044950]; TG (BioGRID) [PMID 9328354].